regulation of egg-laying behavior
Drosophila melanogaster, Gene Ontology annotations

Any process that modulates the frequency, rate or extent of the deposition of eggs, either fertilized or not, upon a surface or into a medium.

Identifier: GO:0046662
Synonyms: regulation of oviposition
Parent terms: is a regulation of behavior; is a regulation of reproductive process
Regulates: regulates egg-laying behavior
Aspect: biological process
Evidence codes: IDA direct assay; IMP mutant phenotype; TAS traceable author statement

Genes annotated directly (9):
- egh (egghead): involved in, IMP PMID:16979554
- SPR (Sex peptide receptor): involved in, IMP PMID:18066048; IMP PMID:24089336
- Dup99B (Ductus ejaculatorius peptide 99B): involved in, TAS PMID:14504657
- Gadd45 (Growth arrest and DNA damage-inducible 45): involved in, IMP PMID:21153055
- Est-6 (Esterase 6): involved in, TAS PMID:12679097
- Ide (Insulin degrading metalloproteinase): involved in, IMP PMID:21212741
- BG642312 (BG642312): involved in, IMP PMID:18085830
- Tmc (Transmembrane channel-like): involved in, IMP PMID:31184585
- SP (Sex Peptide): involved in, IMP PMID:12897240; IMP PMID:15694303; IMP PMID:24089336; IDA PMID:3135120
